# riboflavin biosynthetic process

Organism: Sus scrofa
Source: Gene Ontology annotations
Aspect: biological process
Evidence codes: IEA electronic annotation

The chemical reactions and pathways resulting in the formation of riboflavin (vitamin B2), the precursor for the coenzymes flavin mononucleotide (FMN) and flavin adenine dinucleotide (FAD).

Genes annotated directly (1):
- RFK (riboflavin kinase): involved in, IEA

Identifier: GO:0009231
Synonyms: riboflavin anabolism; riboflavin biosynthesis; riboflavin formation; riboflavin synthesis; vitamin B2 biosynthesis; vitamin B2 biosynthetic process
Parent terms: is a riboflavin metabolic process; is a water-soluble vitamin biosynthetic process; is a flavin-containing compound biosynthetic process
